# WP53 Id Signaling Pathway

Organism: Homo sapiens
Source: miEAA, miRWalk Pathways mature

microRNAs (54):
- hsa-let-7b-5p
- hsa-let-7e-5p
- hsa-miR-100-5p
- hsa-miR-103a-3p
- hsa-miR-106a-5p
- hsa-miR-106b-5p
- hsa-miR-107
- hsa-miR-10a-5p
- hsa-miR-10b-5p
- hsa-miR-124-3p
- hsa-miR-125b-5p
- hsa-miR-130b-3p
- hsa-miR-132-3p
- hsa-miR-149-5p
- hsa-miR-151a-3p
- hsa-miR-155-5p
- hsa-miR-15a-5p
- hsa-miR-15b-5p
- hsa-miR-16-5p
- hsa-miR-17-5p
- hsa-miR-185-5p
- hsa-miR-186-5p
- hsa-miR-192-5p
- hsa-miR-193b-3p
- hsa-miR-195-5p
- hsa-miR-20a-5p
- hsa-miR-21-5p
- hsa-miR-210-3p
- hsa-miR-212-3p
- hsa-miR-215-5p
- hsa-miR-23b-3p
- hsa-miR-25-3p
- hsa-miR-26a-5p
- hsa-miR-26b-5p
- hsa-miR-302d-3p
- hsa-miR-324-5p
- hsa-miR-335-5p
- hsa-miR-342-5p
- hsa-miR-361-5p
- hsa-miR-376a-3p
- hsa-miR-378a-3p
- hsa-miR-423-5p
- hsa-miR-424-5p
- hsa-miR-484
- hsa-miR-503-5p
- hsa-miR-520h
- hsa-miR-675-5p
- hsa-miR-744-5p
- hsa-miR-885-5p
- hsa-miR-9-5p
- hsa-miR-92a-3p
- hsa-miR-93-3p
- hsa-miR-93-5p
- hsa-miR-99a-5p
